# Prehypertrophic chondrocyte, Cartilage

Organism: Homo sapiens
Source: CellMarker 2.0
Tissue: Cartilage
Condition: normal

Marker genes (3):
- COL9A3 (collagen type IX alpha 3 chain): experiment (PMID 34045450)
- SOX9 (SRY-box transcription factor 9): experiment (PMID 34045450)
- COL11A1 (collagen type XI alpha 1 chain): experiment (PMID 34045450)

Papers: Comparison of the major cell populations among osteoarthritis, Kashin-Beck disease and healthy chondrocytes by single-cell RNA-seq analysis. Cell death & disease 2021 (PMID 34045450)
